Relations of Homo sapiens EFHC2 in MSigDB transcription factor motif sets, through Pathway Commons

EFHC2 has its expression controlled by FOXO4; GATA1; GFI1; RFX1; SP1.